Gene set: BYSL
Species: Homo sapiens
Database: Harmonizome dataset Pathway Commons Protein-Protein Interactions
Description: bystin-like. Bystin is expressed as a 2-kb major transcript and a 3.6-kb minor transcript in SNG-M cells and in human trophoblastic teratocarcinoma HT-H cells. Protein binding assays determined that bystin binds directly to trophinin and tastin, and that binding is enhanced when cytokeratins 8 and 18 are present. Immunocytochemistry of HT-H cells showed that bystin colocalizes with trophinin, tastin, and the cytokeratins, suggesting that these molecules form a complex in trophectoderm cells at the time of implantation. Using immunohistochemistry it was determined that trophinin and bystin are found in the placenta from the sixth week of pregnancy. Both proteins were localized in the cytoplasm of the syncytiotrophoblast in the chorionic villi and in endometrial decidual cells at the uteroplacental interface. After week 10, the levels of trophinin, tastin, and bystin decreased and then disappeared from placental villi. [provided by RefSeq, Jul 2008] (NCBI Entrez Gene Database, 705)
Link: http://www.ncbi.nlm.nih.gov/gene/705
Set type: interacting protein
Association: protein-protein associations from low-throughput or high-throughput protein-protein interaction data
Measurement: association by data aggregation

Genes (1144):
ACP1 DYNC1H1 HSD17B4 CHLSN NPM1 BLVRB SNRPA1 NAPA RAB10 SDCBP IGF2BP2 VAMP8 PRRC2A PNP OBSL1 SLC2A1 SNRNP70 MAP3K14 RALY AKAP1 SNRPA HPSE FAU DHX57 DHRS2
GTPBP1 ACOT9 ACTN4 TRAPPC3 LRPPRC RPS14 UHRF1 PABPC1 TRO RPL30 HSPA9 SNRPC TRIM11 HERC1 NSUN4 RBM27 IST1 MRPS14 DIS3 HNRNPK EIF6 RANBP1 PPP1R10 AP2M1 PSMA3
TRMT112 MYH9 RAMAC SKIC3 A1CF TRIP6 CHCHD2 NUP214 RPL31 PIN1 DDX54 PPP2CA RUVBL2 PEG3 DDX17 CHCHD1 GART NCAPD3 ACTR3 RPS19 RBMX DHCR24 UBAP2L AP2A1 ARAP1
UTP14A GRSF1 ESF1 RPS29 SIRT7 HIP1R MOGS EEF1G HNRNPLL TMED1 CHMP4B LRRC47 RECQL NUP205 GNL2 ACAT1 SF3A1 NUP210 ASPH RUVBL1 MARCKSL1 SDAD1 TCERG1 TYMS SMURF1
MRM1 RPL32 POLR1C MAGT1 PSMD11 TJP1 ASNS ANP32A VDAC2 CLIC1 SART1 HBE1 DDX28 EHHADH DHX16 SARS1 PLOD1 CSNK1D ADAMTSL4 SHMT2 RPS21 S100A8 C19orf53 LAMA5 MAPRE1
MPG VARS2 MAMDC2 RXRB EIF3H MACROD1 AIFM1 STRAP SYK CCT2 SRSF7 PHC2 SLC25A3 NOP53 SLC1A3 VIM EIF5B TRMT61B ZCCHC3 RBM3 EIF3CL PI4KA EPB41L1 SLC3A2 FNTA
RPL17 TUBB4B DDX55 USP9X PICALM HSPA6 MRPS16 EIF3K CKAP4 RBM4 YES1 MTFMT PUS7 MRPS22 SKIC8 ERI1 ASF1A MRPS9 RPLP2 IGF2BP1 KHDRBS1 RPP38 HARS2 AP2S1 SNRPD3
TOP2A PCMT1 GANAB MRPS28 NAA15 RPS4Y1 SF3B2 PKP3 MRPS2 GRB2 GTF2E1 RAP2B TBC1D15 SEPTIN7 RNASEH1 PRKDC RBBP4 DDX42 AIMP2 PGD EIF3C IK PUM1 CSNK2B DNAJC9
SRSF5 SMCHD1 EEF1D PSMD3 FAR1 CSNK2A1 KCTD12 PLCD3 UBC DDX47 RPS4Y2 ADD1 PPT1 RPL18A GNB1L POP4 NME2 MCM7 RPS17 QKI CAPN1 MIF NAP1L1 IPO7 LGALS1
SNRPF RAC1 HMGA1 KRT10 RPS18 TARS2 MRPS15 SMARCC1 PGAM5 BUB3 RPS20 STOM RBM26 MRTO4 PYCR3 KDM1A HSPA1B FAM151B MRPS35 AP2B1 EDC4 PFKL RAN SUPV3L1 XRCC6
ABCE1 GTF3C1 CSDE1 DBN1 PGGT1B NQO1 ZC3H4 KIDINS220 HNRNPD TMED10 RPS4X TRMT61A PDCD10 HMGB3 ACTR2 SCAP GLRX3 LIG3 PPIL1 TARDBP SRSF3 HBA2 CDC5L RBM14 SRSF11
PRDX3 CSNK1E TIAL1 FERMT3 MSN SCRIB PRDX2 ESRP2 CCT3 PARP1 AUH DUS3L ZRANB2 MRPS7 DCAF1 DDX3Y RPLP0 CAPRIN1 HNRNPDL NOM1 PUF60 VARS1 POLR1G FASTKD2 KPNB1
GP1BB HBG2 RPL22 EIF4G1 GAPDH LARP4 TRMT2A YBEY EIF3D HNRNPA3 EEF1A2 PTGES3 MRPS17 CACYBP MAP4 RPS8 GNB1 SNAP29 COBLL1 PRPF3 HS2ST1 RPS3A TSLIG3C PHB1 EEF1B2
FLOT1 ENO1 MRPS18B TUBB FLNB H4C6 RPS23 UTP3 POLDIP3 YWHAE TNRC6B RPL36A UPF1 GPATCH4 HBZ H1-1 SRI CMYA5 DPY30 RPN1 KHSRP CD2AP ALDOA FUBP1 IGF2R
USP7 NELFB ELAVL1 PNO1 CFL1 CSNK1A1 CYCS MAP4K4 POLR2B ETF1 NUP93 RBM22 LMNA RCC2 TECR HSPD1 XPO5 GTPBP4 TROAP IMP3 MYH10 GEMIN5 RPL13 NIPSNAP1 FBL
RAB35 HSDL2 RPS15 CSNK2A2 PUS1 ACTC1 SEPTIN11 ITCH PNN RPS2 PMVK VDAC1 NPLOC4 USP11 EBNA1BP2 POLR2H NOA1 PRDX1 MRPL12 TRIM28 BMS1 CWF19L1 RPS26 APOE PKM
PPP1CB DDX39B ACLY DDX3X RPL7A YARS1 GTF2E2 HNRNPH3 MRPL15 VPS35 NUDC RBM17 KRT19 NOLC1 LUC7L3 EEF2 WDR36 HACD3 MARCKS SMU1 MCM6 DNM2 GRWD1 TLN1 GAR1
RAC2 PRPF6 ATP5PD FN1 RPS9 HNF4A FSCN1 KRT8 ATP5PB KCMF1 USP34 ILF2 CTNND1 DNAJC13 RTCA RPL11 KPNA2 SART3 SRP14 RPSA HKDC1 NASP CHMP2A TCP1 RPS5
HSP90AB1 FUBP3 HSPB1 DAZAP1 EIF4H TRMT6 FAM120A CTSD H2BC13 RBM15 GTPBP10 CAVIN1 EXOSC4 AIMP1 SDHA ADD3 PSMA5 DIAPH1 RPL5 H1-4 SF3A3 HSPA5 TRA2B TAGLN2 APEX1
EMG1 LUC7L PSMB6 RPL21 SNRNP200 LSM14B LIN28B ATIC CPSF6 TCEAL1 MRPL18 VCAM1 DHX9 SF1 ARRB1 KRT2 XRN2 RPL24 ACO2 GNAI3 NQO2 RPL3 TFPI H1-2 RPL26
LMNB1 PNPLA6 PDHA1 AGBL1 STMN1 DRG1 PSMA1 NXF1 ZC3H15 THBS1 FARP1 YBX3 RPL7 EIF4A1 IMPDH2 TXN DECR1 H1-3 FTSJ3 PSMB1 RPS25 KRT1 PRPF8 SRSF6 UBE2N
GTF3C4 HNRNPL ZC3H11A MRPL19 HP1BP3 TFAM H2BC15 CLTA GMPS NACA SUPT4H1 SF3B3 NAA38 H2BC11 RPL15 SLC25A5 MDN1 MTREX HNRNPC PCBP2 NOP9 TBL2 RPS27L TTLL12 RPL29
MBNL1 APP CORO1C LUC7L2 SUMO2 SF3B4 PFDN2 PDF HNRNPAB TSLIG2 H1-10 MRPL9 RPL4 PTCD1 HEATR1 KRT16 PRKCI RPS16 HNRNPA0 IARS1 PSMD9 ARCN1 DNAH1 RPL10 FHOD1
NELFCD NDUFS1 PPA1 NTPCR HSPE1 SYNCRIP TNPO1 PRMT1 DDX46 POLR1A AGO1 MACROH2A1 UBA52 DDA1 CNBP PABPN1 SNRPD2 NARS2 GTF2I GRB7 H2AJ SRSF9 TRIM56 MARS1 SSB
MSI2 MTHFD1 MRFAP1L1 LAD1 STAT5B LONP1 TSLIG3A CDK1 CCT7 DARS1 RPS15A ITGA4 IGHG1 HADHB HMGB2 XRCC5 SUPT5H SREK1 HSP90AA1 GPC4 UCK2 MRPS27 HNRNPA1 SGPL1 BOLA2
EIF3A CCT8 FMR1 PPIH UBE2NL METTL16 TMED7 RPL26L1 TRAP1 PRMT5 FARSB RSL1D1 NUCLEOLIN ASCC3 RPS27 EFTUD2 GPKOW PSMD13 VAPA RPS6 MYL4 MRPL48 DKC1 ESYT1 PTCD3
DDX5 AFDN NME1 PYCR2 SSBP1 EPB41L2 TUBB6 UTP23 TJP2 HNRNPA2B1 UFL1 NFATC2IP POP1 G3BP1 PSMC6 HIP1 SF3B1 HNRNPM ME2 PSPC1 HNRNPH1 ABCF1 CDK2AP1 PECR RACK1
CELF1 RPL27 PTPN11 RPA1 MTDH U2SURP AK2 POLR3A U2AF2 DTYMK HSD17B10 SSR4 MRPL17 BUD23 PIP4K2A ITSN2 DBR1 METTL1 FEN1 ATXN2L FGFBP1 NDUFS3 SDHB HNRNPU THOC2
RPS24 GTF3C5 PSMD2 TRIM25 STAU1 DDX21 PFN1 UBL5 PSMD12 MYO18A STIP1 NAT10 BCLAF1 PLEC C1QBP TARS1 EIF3E SAR1B TRIM37 FUS SEC61B DHX38 PTRH2 PBXIP1 SMURF2
POLR2A ILF3 HMGB1 MDH2 POLR3D MYL6 YTHDF3 USP39 ATP5F1A MRPS26 CSTF2 YBX1 RAVER1 MACF1 DHX15 EIF2S3 ITGB1 LRRC59 IQGAP1 MARK2 EPS15L1 ATP5F1D MRPS23 RPL18 RTRAF
TUBA1C PPP2R1A TUBA1A CCT6A TALDO1 PSMA6 PRPF31 SF3B5 NONO USP10 STON2 H1-0 API5 NUP155 EPN1 ZFP91 AKAP8 APRT TOMM34 CSTF3 ZYX PRPF4 MRPL22 ANXA1 LYPLA2
CSNK1A1L YWHAG ARNT SYNE1 POLR2I SMARCA5 HNRNPUL1 EIF4EBP3 PCBP1 PLK1 PSMA7 SCAF4 RNMT COPS5 IGF2BP3 RRS1 INPPL1 CHCHD3 RPL35 COASY MCM2 KIF2C DDOST NOP16 VCP
AARS1 RPL23 SRM TMEM109 EIF4G2 EIF3F RPS10 IMMT PSME3 FLNA FASN CPSF1 DDX23 CAPZA1 RAB5C SRP9 SMAD6 NUDT21 PRPF19 HEXIM1 CAPNS1 MRPS34 KRT9 RRP12 HEXIM2
ANP32B FXR1 TRAF4 ALYREF DECR2 ERBB4 HK2 HSPA8 HARS1 CLTC RPP30 AGFG1 WDR3 LDHA RBM12 EIF2S1 SRPRB MTHFD1L CPT1A PRP4K EWSR1 ITGA5 TFB2M SRSF1 TOP1
EEF1E1 PES1 NOC3L ZNF326 SNRPE QARS MSH2 TIA1 LARP1 HADHA ARF1 MRPL40 ARF5 POLR2E ZFR MCM3 CCDC59 G3BP2 TOX4 SNU13 LSM3 SEC31A DAP3 DNMT1 HBG1
PYM1 POLR2C MSH6 DIMT1 UBB UBR4 ATP5PO PUM3 UTP18 GOLGA7 CSE1L TFRC ANXA2 ARL2 TPR NRF1 DNAJC7 S100A7 DDX56 AGO3 ATP5F1C CTSH GALK1 TICAM2 UBE2O
NELFA PPID NELFE ESYT2 NMT1 HNRNPUL2 RPL13A CIRBP UBE2M RPL36 GTF2B SFPQ SRSF2 LDHB RBM19 XRCC1 MYL12B SND1 RBM42 MEMO1 MYL12A EIF3L TMED9 WDR5 COPA
RNF2 CMAS YTHDF2 TMED2 DDX50 EIF3M PRDX6 YWHAZ MPHOSPH10 ATP5ME HNRNPF CCDC86 P4HB CCT4 SNRPD1 EIF2AK2 DDRGK1 PABPC4 RPS7 UBD ABT1 WWP1 H3-3A RPS12 PTPN23
ESD MRPS12 POLR3C MRPL11 RTCB MCM5 EIF3I CALD1 CCDC124 PYCR1 RARS1 RPL27A SPATS2L EIF3B POP5 TSLIG3B ATP5F1B LIN28A CCT5 NDUFA2 VCL ATAD3A SOX15 CHD4 CAD
MRPL41 PIK3R2 ERH CTCF EIF4E LARS1 SEC24C ALDH18A1 WWP2 DYNLL1 ZNF787 CPSF7 NOP56 DDX6 SRPRA PRRC2C RPL10A EXOSC5 EPS15 TSR1 MICU2 RBM39 DHX30 SRRT SRSF4
TMPO PEG10 IPO5 LSM6 KRT18 PCM1 PTBP1 MCM4 GNL3 RFC4 NOP14 PPP1CC HNRNPR CDC42 PLRG1 THUMPD1 RPL6 POLRMT RPL23A GSTK1 RPL8 MATR3 RPL12 SNX3 THRAP3
NARS1 SLC25A4 NUP188 TSN LYAR RPS3 PDCD6 LYPLA1 EPRS1 RPL38 TUBA4A UBR5 CNOT1 MORF4L2 GTF3C3 CNP BCAS2 CBX3 NSUN2 HDLBP VASP SUB1 MICU1 CPSF2 EML4
XPO1 RPL14 GSTP1 ANKHD1 CBL PAFAH1B3 HNRNPH2 RBM10 PPIA ACSM3 PHF5A LYZ RPS11 TAF15 DDX1 PPP1CA NOC2L SSRP1 ARPC3 LSM14A GUF1 LTV1 CAVIN3 RPLP1 EIF4A3
DDX18 IFI16 CCAR1 DDX27 ARPC4 ANKRD17 PDCD6IP YWHAB NOC4L RCC1 SET SLC27A2 VTA1 SERBP1 LSM2 KRT6A RPL28 POLD1 H2BC21 EXOSC6 TUFM GTF3C2 CKAP5 RPL19 U2AF1
FAF1 ERLIN1 RPUSD2 TTC9C PSMC5 RPS13 EIF3G MRPL43 CENPV H1-5 EIF2S2 MYBBP1A RAP1B PHB2 MRPS31 CLPB FLNC ALKBH5 TMEM214 SLTM AKR7A2 H3-4 CAPZB SNRPB2 PSMB2
RFC1 PAICS PSMA4 NOB1 EIF4B PFKP RPS28 FKBP4 EMD SLIRP KARS1 COIL LSM1 LSM7 FIP1L1 ZC3HAV1 STRBP PTBP3 POLDIP2
